Organism: Mus musculus
Source: singleCellBase
Tissue: Breast

Markers, PMID 31881983 (3):
- Dsp (desmoplakin)
- Epcam (epithelial cell adhesion molecule)
- Krt18 (keratin 18)

Markers, PMID 32455670 (1):
- Epcam (epithelial cell adhesion molecule)

Markers, PMID 33024122 (2):
- Cdh1 (cadherin 1)
- Epcam (epithelial cell adhesion molecule)

Cell type: Epithelial cells, Breast
Papers: S100a4 upregulation in Pik3caH1047R;Trp53R270H;MMTV-Cre-driven mammary tumors promotes metastasis | Single-Cell Transcriptomic Analysis of Tumor-Derived Fibroblasts and Normal Tissue-Resident Fibroblasts Reveals Fibroblast Heterogeneity in Breast Cancer | Adaptation and selection shape clonal evolution of tumors during residual disease and recurrence
